Organism: Caenorhabditis elegans
Source: WormEnrichr library Coexpression Predicted GO Cellular Component 2018
Set type: genes predicted for the term from their co-expression with genes already linked to it

Genes (144):
ama-1 amt-2 apa-2 atg-9 atx-2 B0198.3 C09G1.4 C24A8.6 cal-4 cam-1 camt-1 casy-1 ccct-1 ceh-14 ceh-17 ceh-24 cfi-1 cgef-1 cha-1 chc-1 cmk-1 cmtr-1 cnt-1 coh-1 col-99
daf-3 daf-5 daf-8 dgk-1 dkf-2 dnj-19 dop-1 dop-5 dop-6 dyn-1 egl-2 egl-4 egl-47 elc-1 exc-7 fzr-1 gei-17 gpa-7 hda-4 hmp-2 hpo-11 hxk-3 ida-1 itsn-1 jac-1
jnk-1 K03A1.4 K09E9.4 K11H12.9 lad-2 let-711 let-765 lev-10 lgc-10 lgc-39 lgc-41 lgc-56 lgc-57 lim-4 lin-13 lin-14 magi-1 mbl-1 mca-3 mep-1 mod-5 mpz-1 myrf-2 nhl-2 npr-16
npr-18 npr-27 nprt-1 ntl-3 nxf-1 paa-1 pag-3 pat-3 pfs-2 piki-1 pis-1 plx-1 plx-2 pmr-1 ptl-1 qui-1 rabx-5 ret-1 rme-6 rpm-1 sam-10 scrm-1 sea-2 seb-3 sel-2
ser-1 set-16 skn-1 sma-9 soap-1 sqd-1 src-1 ssl-1 sup-26 syg-1 taf-6.2 tba-5 tbc-8 ten-1 tftc-1 tlk-1 top-3B trk-1 trp-2 trpp-9 twk-39 tyra-3 uaf-1 ubq-1 ubxn-3
unc-10 unc-104 unc-116 unc-16 unc-18 unc-31 unc-40 unc-51 unc-73 unc-79 unc-80 vab-1 vab-15 vab-19 vps-15 zag-1 zfh-2 zfp-1 zyg-8

Gene set: cytoplasmic microtubule (GO:0005881)
